# GOCC_APICAL_CORTEX

Organism: Mus musculus
Source: MSigDB 2026.2.Mm, GO cellular component

apical cortex

Members (13):
Fabp1, Fabp2, Gpsm2, Hamp, Hamp2, Insc, Khdc3, Myo5b, Nlrp5, Prkcz, Sapcd2, Sptbn5, Tchp

Exact source: GO:0045179
